GO term: negative regulation of double-strand break repair via homologous recombination
Species: Xenopus tropicalis
Database: Gene Ontology annotations
Description: Any process that stops, prevents, or reduces the frequency, rate or extent of double-strand break repair via homologous recombination.
Identifier: GO:2000042
Synonyms: negative regulation of HDR; negative regulation of homologous recombinational repair; negative regulation of homology-directed repair; negative regulation of HRR; negative regulation of Rad51-dependent recombinational repair; negative regulation of Rhp51-dependent recombinational repair
Parent terms: is a regulation of double-strand break repair via homologous recombination; is a negative regulation of DNA recombination; is a negative regulation of double-strand break repair
Regulates: negatively regulates double-strand break repair via homologous recombination
Aspect: biological process
Evidence codes: IBA biological aspect of ancestor; IEA electronic annotation; ISS sequence or structural similarity

Genes annotated directly (6):
- fignl1 (fidgetin-like 1): acts upstream of or within, ISS
- helb (helicase (DNA) B): acts upstream of or within, IEA | involved in, IBA
- parpbp (PARP1 binding protein): acts upstream of or within, IEA; ISS
- plk1 (polo like kinase 1): acts upstream of or within, ISS
- polq (polymerase (DNA directed), theta): acts upstream of or within, IEA
- tp53bp1 (tumor protein p53 binding protein 1): acts upstream of or within, IEA

Genes annotated directly: involved in, IBA (6):
cgas, fancb, klhl15, LOC100497907, LOC101732237, rmi2
